GO term: meiotic DNA double-strand break processing involved in reciprocal meiotic recombination
Species: Arabidopsis thaliana
Database: Gene Ontology annotations
Description: The cell cycle process in which the 5' to 3' exonucleolytic resection of the DNA at the site of the break to form a 3' single-strand DNA overhang occurs resulting in double strand break formation and repair through a double Holliday junction intermediate.
Identifier: GO:0010705
Parent terms: is a meiotic DNA double-strand break processing; part of reciprocal meiotic recombination
Aspect: biological process
Evidence codes: IMP mutant phenotype

Genes annotated directly (3):
- AT3G60310 (acyl-CoA synthetase family protein): involved in, IMP PMID:36652992
- AT4G29560 (fanconi anemia group E protein FANCE protein): involved in, IMP PMID:36652992
- AT5G65740 (zinc ion binding protein): involved in, IMP PMID:36652992
